Organism: Homo sapiens
Source: Probes & Drugs

Targets (8):
- DDR2 (discoidin domain receptor tyrosine kinase 2): biochemical pActivity 7.4; cellular pActivity 5.4
- ABL1 (ABL proto-oncogene 1, non-receptor tyrosine kinase): biochemical pActivity 6.89
- MAPK14 (mitogen-activated protein kinase 14): biochemical pActivity 8.2; cellular pActivity 7.85
- FGFR3 (fibroblast growth factor receptor 3): cellular pActivity 5.0
- MAP3K20 (mitogen-activated protein kinase kinase kinase 20): biochemical pActivity 6.92; cellular pActivity 5.77
- MAP3K4 (mitogen-activated protein kinase kinase kinase 4): cellular pActivity 5.24
- MAPK11 (mitogen-activated protein kinase 11): biochemical pActivity 7.7; cellular pActivity 7.77
- DDR1 (discoidin domain receptor tyrosine kinase 1): biochemical pActivity 7.51; cellular pActivity 5.38

Compound: SR43
